si:dkey-34l15
Danio rerio, FishEnrichr library GO Biological Process 2018

Set type: genes annotated to a Gene Ontology biological process

Genes (53):
- anos1a (anosmin 1a)
- arnt2 (aryl hydrocarbon receptor nuclear translocator 2)
- arxa (aristaless related homeobox a)
- bdnf (brain derived neurotrophic factor)
- cdnf (cerebral dopamine neurotrophic factor)
- diras1a (DIRAS family GTPase 1a)
- diras1b (DIRAS family GTPase 1b)
- dusp26 (dual specificity phosphatase 26)
- eftud2 (elongation factor Tu GTP binding domain containing 2)
- en1b (engrailed homeobox 1b)
- foxi1 (forkhead box i1)
- id2a (inhibitor of DNA binding 2a)
- id2b (inhibitor of DNA binding 2b)
- irx1a (iroquois homeobox 1a)
- irx7 (iroquois homeobox 7)
- lingo1b (leucine rich repeat and Ig domain containing 1b)
- met (MET proto-oncogene, receptor tyrosine kinase)
- mib1 (MIB E3 ubiquitin protein ligase 1)
- nr4a2b (nuclear receptor subfamily 4, group A, member 2b)
- olig2 (oligodendrocyte lineage transcription factor 2)
- pacsin1a (protein kinase C and casein kinase substrate in neurons 1a)
- pacsin1b (protein kinase C and casein kinase substrate in neurons 1b)
- pink1 (PTEN induced kinase 1)
- ptf1a (pancreas associated transcription factor 1a)
- rem2 (RAS (RAD and GEM)-like GTP binding 2)
- runx1 (RUNX family transcription factor 1)
- runx2a (RUNX family transcription factor 2a)
- runx2b (RUNX family transcription factor 2b)
- runx3 (RUNX family transcription factor 3)
- skia (SKI proto-oncogene a)
- skila (SKI-like proto-oncogene a)
- skilb (SKI-like proto-oncogene b)
- skor1a (SKI family transcriptional corepressor 1a)
- skor1b (SKI family transcriptional corepressor 1b)
- slbp (stem-loop histone mRNA binding protein)
- sncgb (synuclein, gamma b (breast cancer-specific protein 1))
- sox11a (SRY-box transcription factor 11a)
- sox11b (SRY-box transcription factor 11b)
- tenm1 (teneurin transmembrane protein 1)
- tenm3 (teneurin transmembrane protein 3)
- tenm4 (teneurin transmembrane protein 4)
- tfap2a (transcription factor AP-2 alpha)
- tomt (transmembrane O-methyltransferase)
- vegfba (vascular endothelial growth factor Ba)
- wnt10a (wingless-type MMTV integration site family, member 10a)
- wnt10b (wingless-type MMTV integration site family, member 10b)
- wnt11 (wingless-type MMTV integration site family, member 11)
- wnt4 (wingless-type MMTV integration site family, member 4)
- wnt4b (wingless-type MMTV integration site family, member 4b)
- wnt5a (wingless-type MMTV integration site family, member 5a)
- wnt5b (wingless-type MMTV integration site family, member 5b)
- zc4h2 (zinc finger, C4H2 domain containing)
- zdhhc15b (zDHHC palmitoyltransferase 15b)
